Organism: Homo sapiens
Source: Enrichr library MAGMA Drugs and Diseases
Set type: genes mapped to variants associated with a trait
Resource: https://github.com/nybell/drugsets/tree/main/DATA/GENESETS

Genes (9):
- EHMT2 (euchromatic histone lysine methyltransferase 2)
- GSTP1 (glutathione S-transferase pi 1)
- CYP2B6 (cytochrome P450 family 2 subfamily B member 6)
- AR (androgen receptor)
- GMNN (geminin DNA replication inhibitor)
- CYP3A4 (cytochrome P450 family 3 subfamily A member 4)
- ALDH1A1 (aldehyde dehydrogenase 1 family member A1)
- HPGD (15-hydroxyprostaglandin dehydrogenase)
- VDR (vitamin D receptor)

Gene set: Thiotepa
